# protein-glycine ligase activity, elongating

Organism: Canis lupus familiaris
Source: Gene Ontology annotations
Aspect: molecular function
Evidence codes: IBA biological aspect of ancestor; IEA electronic annotation

Catalysis of the posttranslational transfer of one or more glycine residues to a glycine residue covalently attached to the gamma-carboxyl group of a glutamate residue on a target protein, resulting in the elongation of a polyglycine side chain.

Genes annotated directly (1):
- TTLL10 (tubulin tyrosine ligase like 10): enables, IBA; IEA

Identifier: GO:0070737
Synonyms: protein glycylase activity, elongating
Parent terms: is a protein-glycine ligase activity
